# Myopathy, Centronuclear, 1

Organism: Homo sapiens
Source: DisGeNET, curated associations
Class: Disease or Syndrome

Associated genes (13):
- DNM2 (dynamin 2): score 0.71; CTD, GENOMICS_ENGLAND, UNIPROT; 13 papers
- MTMR14 (myotubularin related protein 14): score 0.60; CTD, GENOMICS_ENGLAND, UNIPROT; 2 papers
- ACTA1 (actin alpha 1, skeletal muscle): score 0.30; CTD; 0 papers
- BIN1 (bridging integrator 1): score 0.30; CTD; 1 papers
- MTM1 (myotubularin 1): score 0.30; CTD; 1 papers
- MYH7 (myosin heavy chain 7): score 0.30; CTD; 0 papers
- RYR1 (ryanodine receptor 1): score 0.30; CTD; 1 papers
- STIM1 (stromal interaction molecule 1): score 0.30; CTD; 0 papers
- TPM2 (tropomyosin 2): score 0.30; CTD; 0 papers
- TPM3 (tropomyosin 3): score 0.30; CTD; 0 papers
- SELENON (selenoprotein N): score 0.30; CTD; 0 papers
- ORAI1 (ORAI calcium release-activated calcium modulator 1): score 0.30; CTD; 0 papers
- CCDC78 (coiled-coil domain containing 78): score 0.30; CTD; 0 papers

UMLS: C4551952
